Organism: Homo sapiens
Source: Enrichr library PFOCR Pathways 2023
Set type: genes read from a pathway figure of a published paper
Resource: https://pfocr.wikipathways.org/

Genes (11):
ARAP3, ADCY6, RAP1A, AMH, FOS, BDNF, RAF1, TIAM1, VAV2, PRKACA, JUN

Gene set: PMC7689098 F1
Study: PMC7689098
